Phenotype: turning behavior
Species: Danio rerio
Database: ZFIN single-gene phenotypes, by affected structure or process
Description: Fine-tuning the spatial position of an organism in response to variability in their environment. For example, reorientation of an organism in the direction of a food source.
Identifier: GO:0035178
Synonyms: turning behaviour
Parent terms: is a locomotory behavior
Aspect: biological process

Genes whose perturbation gives this phenotype (1):
- fmr1 (fragile X messenger ribonucleoprotein 1): (process quality) fmr1<hu2787/hu2787> (AB) ZDB-PUB-140513-252
